# DPYSL2

Organism: Homo sapiens
Source: Harmonizome dataset Pathway Commons Protein-Protein Interactions
Set type: interacting protein
Association: protein-protein associations from low-throughput or high-throughput protein-protein interaction data
Measurement: association by data aggregation

dihydropyrimidinase-like 2. This gene encodes a member of the collapsin response mediator protein family. Collapsin response mediator proteins form homo- and hetero-tetramers and facilitate neuron guidance, growth and polarity. The encoded protein promotes microtubule assembly and is required for Sema3A-mediated growth cone collapse, and also plays a role in synaptic signaling through interactions with calcium channels. This gene has been implicated in multiple neurological disorders, and hyperphosphorylation of the encoded protein may play a key role in the development of Alzheimer's disease. Alternatively spliced transcript variants encoding multiple isoforms have been observed for this gene. [provided by RefSeq, Sep 2011] (NCBI Entrez Gene Database, 1808)

Genes (586):
AARS1, ABCD1, ACLY, ACOT8, ACTB, ACTG1, ACTG2, ACTN1, ACTN2, ACTN3, ACTN4, ADK, AFG3L2, AGPAT5, AHCY, AIMP1, ALAD, ALB, ALDH18A1, ALDH1L2, ALDH2, ALDOA, ALDOC, ANGPT2, ANKAR,
ANXA2, AP1B1, AP2A1, AP2B1, AP3B1, APEH, ARHGAP4, ARHGEF2, ARHGEF7, ASPH, ATAD1, ATAD3A, ATAD3C, ATG7, ATL3, ATP1A1, ATP1A2, ATP1A3, ATP1A4, ATP2A1, ATP2A2, ATP2A3, ATP2B1, ATP2B2, ATP2B3,
ATP2B4, ATP4A, ATP5F1A, ATP5F1B, ATP6V1A, ATP6V1B2, ATP6V1G2, ATP6V1H, ATXN10, BABAM2, BAG6, BASP1, BOLA2, BPNT1, BUB3, BZW2, CA4, CAB39, CALB1, CALCOCO2, CALM1, CALU, CAMK2D, CAND1, CANX,
CAP1, CAPN2, CAPZA1, CARD9, CARS1, CAT, CCT2, CCT3, CCT5, CCT6A, CCT7, CCT8, CD59, CDC37, CDIPT, CDK2, CDK5, CDK5R1, CEP290, CHI3L1, CKAP4, CKB, CKM, CKMT1A, CLGN,
CLTC, CNOT10, CNOT11, CNOT3, CNP, CNTN1, CNTNAP2, COLGALT1, COPA, COPB1, COPB2, COPE, COPG1, COPG2, CORO7, COX5A, COX5B, COX6A1, COX6B1, COX6C, CPLX1, CPSF6, CPT1A, CRISPLD2, CRMP1,
CSDE1, CSE1L, CSTF3, CTPS1, CTPS2, CUL4A, CUL4B, CYC1, CYFIP1, CYFIP2, CYRIA, CYRIB, DARS1, DCD, DCTN2, DDAH1, DDB1, DDOST, DHCR24, DHCR7, DHX15, DHX9, DIRAS2, DISC1, DLST,
DNAJA1, DNAJA2, DNAJB1, DNAJC9, DNM1, DNM1L, DNM2, DNM3, DOCK8, DPYSL4, DPYSL5, DRC4, DSG1, DSP, DTD1, DYNC1I2, DYNC1LI2, DYNLL1, DYRK2, ECH1, EEF1A1, EEF1D, EEF1G, EEF2, EFTUD2,
EIF3B, EIF3D, EIF3F, EIF3H, EIF3J, EIF4A1, EIF4A2, EIF4G1, EIF4G3, EIF5A, ELAVL1, ELMO2, EMD, ENO3, EPB41L3, ERC2, ERGIC3, ERLIN1, ERLIN2, ESYT1, ESYT2, EXOC1, EXOC4, EXOC5, FAF2,
FAR1, FASN, FBN2, FBXO2, FDFT1, FES, FH, FKBP8, FLG2, FLNA, FLNC, FSCN1, FYCO1, FYN, GALK1, GAPDH, GARS1, GART, GDI1, GDI2, GEMIN2, GEMIN4, GFAP, GFPT1, GFPT2,
GMPS, GNA12, GNA13, GNAI1, GNAI2, GNAI3, GNAL, GNAO1, GNAS, GNAT3, GNAZ, GNB1, GNB2, GPC4, GPM6A, GRB10, GRK2, GRK3, GSK3A, GSK3B, GSTM1, GUK1, HADHA, HADHB, HARS1,
HAT1, HBA2, HEATR3, HIRIP3, HNRNPA2B1, HNRNPD, HNRNPF, HNRNPH1, HNRNPM, HNRNPR, HRNR, HSP90AA1, HSP90AA2P, HSP90AA4P, HSP90AB1, HSP90AB2P, HSP90AB4P, HSP90B1, HSPA5, HSPA6, HSPA8, HSPA9, HSPB1, HSPD1, HSPH1,
HTT, IARS1, IDH1, IDH2, IGHG1, IKBIP, IKBKB, IKBKG, ILKAP, IMMT, IMPDH2, IPO5, IPO7, IPO8, IPO9, IQCB1, IQGAP3, ITGA11, ITGB2, KARS1, KCTD12, KHSRP, KIF5A, KIF5B, KIF5C,
KLC1, KPNB1, KTN1, LANCL1, LARS1, LCP1, LDHAL6A, LEF1, LMAN2, LOX, LPCAT1, LPCAT2, LRPPRC, LRRC8C, LTN1, M6PR, MAG, MAP1B, MAPK1, MAPRE1, MARS1, MCM2, MCM4, MCM6, MDH1,
MICALL1, MOGS, MRPL16, MSH2, MSR1, MTA2, MYH9, MYO1C, MYO1E, MYO1F, NAP1L1, NCAPG, NCKAP1L, NCSTN, NDUFA13, NDUFA9, NDUFB10, NDUFB9, NDUFS1, NDUFS3, NDUFS5, NDUFV1, NEFM, NEGR1, NEK9,
NIBAN1, NOMO1, NONO, NPTN, NRDC, NRF1, NRP1, NSF, NTM, NUCLEOLIN, NUDT3, NUMB, NUP188, OGDH, OGDHL, OLA1, OPCML, OPLAH, OTULINL, OXCT1, PABPC1, PABPC3, PABPC4, PAFAH1B1, PAICS,
PCBP1, PCBP2, PCP4, PCP4L1, PDCD6IP, PDE3A, PDHA1, PDHB, PDIA6, PEA15, PEBP1, PFDN2, PFKL, PFKP, PGAM1, PGD, PGK1, PHGDH, PLAA, PLD2, PLIN3, PLOD1, PLP1, PLS1, PLS3,
PLXNA1, PLXNA2, PLXNA3, PLXNA4, POLD1, PPA2, PPP1CA, PPP1CB, PPP1CC, PPP2CB, PPP2R2A, PPP3R1, PPT1, PRDX1, PRKACA, PRKACB, PRKAG1, PRKCD, PRKDC, PRMT1, PRMT5, PRNP, PRR4, PSMA1, PSMA2,
PSMA3, PSMA4, PSMA5, PSMA6, PSMA7, PSMB1, PSMB2, PSMB3, PSMB5, PSMB6, PSMB7, PSMC3, PSMC4, PSMC5, PSMC6, PSMD1, PSMD11, PSMD12, PSMD13, PSMD14, PSMD2, PSMD3, PSMD6, PSMD7, PTK2B,
PTPN11, PUS7, QARS, QDPR, RAB14, RAB1A, RAB35, RAB3C, RAC1, RANBP6, RARS1, RBBP4, RCN2, RNH1, RNPEP, ROCK1, ROCK2, RPLP0, RPS6KA1, RPS6KA2, RPS6KA3, RRBP1, RRM1, SART3, SCAMP3,
SCCPDH, SCFD2, SCYL1, SDHA, SEC16A, SEC23B, SEC63, SEMA3A, SEPTIN7, SERPINB8, SERPINH1, SF3A1, SFXN3, SGPL1, SH3BGRL2, SH3BP1, SIRPA, SIRT7, SKP1, SLC1A5, SLC25A12, SLC25A13, SLC25A24, SLC25A3, SLC3A2,
SLC5A3, SLC6A1, SLC7A5, SMARCB1, SMN2, SNAP25, SPATA24, SQOR, SRPRA, STAT3, STX1A, STX1B, STXBP1, STXBP2, SUN2, SURF4, SVOPL, SYN2, SYNCRIP, SYP, SYT2, TARS1, TECR, THBS1, THY1,
TIMM50, TMPO, TNIK, TNPO1, TNPO2, TPI1, TPP1, TRAP1, TRIM21, TRIM28, TRIP13, TUBA1A, TUBA1B, TUBA1C, TUBA4A, TUBA4B, TUBAL3, TUBB, TUBB1, TUBB2A, TUBB3, TUBB4A, TUBB4B, TUBB6, TUBB8,
TUFM, TWF2, UBA1, UBA7, UBC, UBE2K, UBE2V1, UBE3B, UBE3C, UCHL1, UQCRC1, UQCRC2, UQCRH, USP15, VAMP2, VARS1, VCP, VDAC1, VDAC2, VDAC3, VPS35, WASHC5, WDR77, XPO1, XPO4,
XPO7, XPOT, XRCC4, XRCC5, XRCC6, YBX1, YES1, YWHAB, YWHAG, ZMPSTE24, ZWILCH

Link: http://www.ncbi.nlm.nih.gov/gene/1808
